Organism: Homo sapiens
Source: Human Reference Atlas ASCT+B tables
Organ: allen brain
References: Siletti, Kimberly et al. 2022. "Transcriptomic diversity of cell types across the adult human brain." bioRxiv. https://doi.org/10.1101/2022.10.12.511898; https://doi.org/10.1101/2022.10.12.511898

Gene markers (4):
- CASC6 (cancer susceptibility 6)
- AC004538.3
- ABCA13 (ATP binding cassette subfamily A member 13)
- RP11-60A8.1

Cell type: CA13_183, allen brain
Located in: hippocampal gyrus (formation)
